Compound: 8-(Diethylamino)octyl 3,4,5-trimethoxybenzoate
Species: Homo sapiens
Database: DSigDB
Evidence: PubChem bioassay activity

Targets (2):
- CYP2D6 (cytochrome P450 family 2 subfamily D member 6 (gene/pseudogene)): Potency 31.6228 uM
- TDP1 (tyrosyl-DNA phosphodiesterase 1): Potency 21.6796 uM
